Organism: Homo sapiens
Source: DoRothEA, low-confidence levels D and E
Confidence scale: A (highest, curated) to E (lowest, predicted from motifs or co-expression)

Confidence E, positive mode of regulation (906):
ASTE1, ZBTB18, ZNF174, ARB2A, SAC3D1, NBL1, DCK, BMAL1, RNF170, TMEM143, PXDN, CHCHD4, NDRG3, ELAVL3, USP51, MACF1, MVB12B, PRKX, MPPE1, P2RY13, TCEANC2, ENTPD6, COMMD9, TIAM1, PVR,
ZFP82, PCOTH, TCEAL8, QNG1, NRXN2, GET1, PPCS, ALKBH4, SCAF4, CTDSPL, FAM120C, IARS2, NBPF1, PLA2G12A, GTF2E1, DUS4L, MBOAT2, DYRK1A, NIN, KIAA1143, MAD2L1BP, SLC12A4, RHPN2, DTD2, AJUBA,
BOD1L2, SMIM19, TIRAP, EPS8L2, ZNF425, RTP4, SCYL3, PPA1, TMC2, PRIM1, TLR3, IGDCC3, TTC8, MFSD11, HDHD2, OSBPL5, SMARCE1, MTERF1, PALS2, ZNF396, GTPBP3, ADGRA3, KLHDC10, PAQR4, RBBP4,
SPMIP4, PDE9A, POFUT1, FAM168A, CEND1, PLPP6, MIPEP, KDM1A, ODAD1, GPR153, SAMD11, SLC37A1, DSN1, PTPN4, ERBB2, STUB1, CYB561, CCDC112, PRKCZ, SMAD2, UTP3, MIS18A, SH3GL2, AGGF1, AAK1,
HAUS1, DENND10, FLT1, GNPTAB, CAMK2G, TCF19, NOP56, ABRAXAS1, ZNF641, CLU, ZNF213, ANKRD29, ZSWIM5, LYRM2, NUBPL, HEYL, ERMARD, TNRC6B, POC5, GALNT11, CPOX, FBXL16, ZNF30, ZNF33A, PLK4,
DNAJC28, PPP1R8, NTPCR, FASTKD3, USP27X, RNASEH2A, EIF4EBP2, NBPF3, RMDN1, LGI2, CDCA7L, MRTFB, HFE, SAMM50, YBX3, MRPL45, XKR4, DCLRE1B, EFCAB11, KRIT1, DBR1, SLC25A40, CNTFR, IFT25, FBLN1,
HLA-B, HK1, ALDH3A2, TBC1D14, JKAMP, EGLN2, FANCM, ANKRD33B, ASF1A, CHRNA7, ZNF311, PMS2, CXADR, GLIPR2, ZNF852, C17orf75, ZNF397, ZNF287, ATG4C, AGRN, PIGP, RAG1, TCEANC, ZFP28, MAPKAPK2,
TCFL5, SPTB, SINHCAF, AGO4, SRD5A1, PEX2, PTCD2, TOP1, GLCE, CASP8AP2, SLC9A6, PDIK1L, EXD2, PITPNM3, G6PC3, FAIM, CSRNP1, NPC1, C1GALT1, HENMT1, RCC1, CYP2R1, RUBCNL, IFIT1, TMEM14A,
PAQR8, NUDT6, TEF, SLC4A4, PHLDB3, VMA22, GOPC, C10orf143, COXFA4, LRRC20, PATZ1, PPRC1, CARF, ONECUT3, LSR, CCDC89, NEDD4, GAREM1, CDC40, SLC66A3, NDUFV2, DIP2A, ALDH7A1, KCNK15, ASB8,
VHL, MAML3, TIMM22, SMARCAD1, WWC3, COMMD2, ZNF362, SIM2, CLIP4, PBLD, ZKSCAN5, DBT, METTL25, MAP3K12, TAOK3, AUTS2, ETFBKMT, KDM6A, ACADSB, PDZD11, SLC24A1, ZFP14, SEPHS1, MRGBP, ATP2B2,
GLOD4, STX7, USP6NL, DSTYK, HIF1AN, TRMT1L, UVSSA, SMARCAL1, IDH1, SOX11, MRFAP1L1, SHFL, ZCRB1, RPS6KA3, PCNA, GLCCI1, DNASE2, LIMCH1, ZNF18, MYO9B, ZNF45, ATXN7L3B, TCAIM, SLC40A1, ZNF41,
PCLAF, AKAP1, ACTN1, DCLK1, SDCBP2, DLC1, ABCD3, CYB5D2, GLE1, ADAM11, GJC1, ETAA1, MAD2L1, NCKIPSD, EIF4E3, TRUB1, ICAM4, FAM50B, ZNF524, UBL4A, DDX3X, RRAS2, FBXL17, LRP8, SDC4,
RNFT1, ZNRD2, ABHD10, KLRG1, SLC35E2A, JAK1, VEGFA, EPHA5, ERLIN2, PRR19, ACBD5, CCDC121, NHLRC3, MBLAC2, FIG4, SPSB3, SREK1, KIF11, CMPK2, TRAPPC10, CORO1A, FGFR1OP2, ARV1, GADD45B, ZBTB25,
TRMT2B, ARID3A, PALM, TMEM201, STMND1, CD84, METTL18, SYNJ2BP, ZFP64, PLCB4, SYT12, CDK5, ZNF658, CHAMP1, POLI, WNT7A, TRMT2A, PRIMPOL, FPGT, EDRF1, NDUFB6, ALAD, CDK11B, PXMP4, ANAPC4,
ERCC4, RWDD3, SPRED1, ABHD15, TM7SF3, CREBL2, ZNF391, ANKRD46, WDSUB1, RBBP9, SUMO3, CILK1, TMEM17, RWDD2B, IRX4, NUP37, RRP1, VOPP1, PRMT6, ZFP62, MARCHF8, DIP2C, LPXN, ZNF22, GDF10,
HBM, CCDC138, GSAP, LYPLAL1, GART, WASHC5, SMARCA2, SLC25A46, SPDL1, BLOC1S5, MTA3, CALN1, MRPS14, VPS33A, TMEM191B, HVCN1, TMEM191C, NDUFV3, CPAMD8, HIRIP3, DAXX, KRCC1, PPP1R1A, IFIT2, RASSF4,
ITGAE, KDM4D, ZNF737, ZNF512B, ZNF75D, SDC1, PRMT2, TMEM62, GABPA, CUL5, ARHGAP25, PEX12, BPHL, ZNF792, ZFP69, CENPBD1P, HSPA2, C2CD5, STT3B, TEX264, ZC3H13, COX11, YTHDF1, FADS2, NT5DC1,
RAB30, CTCF, CHTF8, ALOX5, TRPM3, DMRTA2, LDAH, XPOT, GAPT, CPLANE1, GRIN2A, PIP4K2B, PAPSS1, ZBTB22, CEBPB, SYT9, ABCA5, SAP30L, CCDC51, DLEU7, BMF, ESPL1, CDK11A, FANCF, TLE3,
KCNF1, BCDIN3D, DENND1B, HIF1A, LANCL1, B4GAT1, LRRCC1, FAM53A, DUSP19, SSBP4, CLPSL2, ANKMY2, FAM13C, KLHL7, KCNQ5, SOCS6, TRIM2, PRR12, HPS3, EIF3B, NCAPG2, MGME1, DHFR2, TMEM106B, UBE2E3,
RFTN1, TMC7, HSDL1, NEFL, DCAF15, PARP4, LARP7, TRAM1L1, MRS2, TCF15, FUT8, PRRG1, HLTF, POLR3GL, C3orf18, KCTD18, INSC, LIPA, ZNF619, KBTBD7, ZDHHC5, SUMF2, RBM45, IGFBP7, MTBP,
GORAB, TTLL1, HSPA1L, BSN, ZNF184, UPF3A, RCBTB1, YRDC, KCNJ5-AS1, FAM217B, PRTG, LDLRAP1, ZNF780A, LDLRAD4, TAPT1, TRERF1, ZNF180, TBC1D13, AGO1, RAP2C, PTPRF, FRS2, KHK, SKP2, PEX11B,
MAP4K2, TBC1D5, GSK3B, USP30, CDKN1A, PIGV, ELOVL5, INTS14, NTSR1, RASA1, ZNF429, BRCC3, FBN1, UFL1, PPP1R3G, CCDC9, APPL1, THAP10, ARL6IP6, PCBD2, PIP4P2, ZNF616, DNAJC13, SACS, FIZ1,
PCYOX1, ZIK1, SYNE2, ADAMTS16, SLC25A22, DSCC1, ALKBH8, NUP43, PPARG, IRAK1BP1, ROCK2, TACC1, CENPO, TPM1, ATF7IP, APC, SVIL, CKAP2, ZNF585B, FITM2, ZXDA, PPM1H, PDE12, SLC35E2B, NUDT12,
ZNF624, MSL3, ERI2, MTIF2, ZNF75A, YPEL1, LEPROT, KIAA0232, MPPED2, NTMT1, CACNG4, HAUS3, DFFB, KAT14, MAGEE1, SMC2, SLC29A1, HEXIM1, COG6, RAD17, DNAH8, ADORA2A, DSEL, RGS19, ENTREP2,
RAD51D, REST, CYB5R5, IFT70B, ADRA2C, SLC9A3, RBM43, CFAP20DC, COX15, ANGEL2, FOSL2, PIGB, ATRN, SPAST, TOLLIP, DCLRE1A, PWP2, VPS26B, HPF1, NBN, LYRM7, FECH, OSGEPL1, WIF1, BROX,
PRKACB, ZMYM3, PPP2R5C, EMID1, MEGF6, PPP1R3E, VANGL1, SUFU, TFCP2, ELMOD2, SETDB2, USP46, DAZAP1, RANBP6, RBL1, NAPEPLD, WFDC3, PTCH1, PDS5A, GALNT1, LRRC28, ZFX, PCYOX1L, RNF13, ATL1,
SHISA6, RAMP2, CBX1, NDUFB11, HACD4, ZNF594, ATE1, SDF4, VSIG10, SLC35A5, EHHADH, ADM, ZNF623, FERMT2, COA5, TRMT10A, CLSTN1, SLC6A1, EGR2, HADH, MTMR7, HEATR5B, IMPACT, CABP7, CCDC88A,
CHIC2, RAB3IL1, ZNF860, TTYH3, PTER, DHX35, TRIM21, KANK2, LMF1, ARFRP1, LRRC75B, CEP120, GAS7, GM2A, ZNF813, MCM2, TDP2, PPM1A, PHKB, EIF2AK4, CASP2, RTN3, INPP5B, LHFPL4, ZNF776,
ARHGEF6, CCNE1, KIF20B, HECTD1, JADE2, RHOBTB1, IFT38, EHMT2, PRIM2, WIZ, ELP6, DGCR6L, MSH2, ERG, B3GALT4, KLHL12, IQSEC1, SIKE1, VPS26A, TRPM7, CACNG2, GADL1, ZNF541, GNA13, CDS2,
PIGC, SAMD10, DENND11, AMZ2, SLC35E3, HUNK, DNAJC5, ZNF701, MTNAP1, SCRN3, SLC13A3, MTX3, EPHA8, C22orf46P, SKIDA1, KBTBD6, CA7, SNX6, DHFR, GINS1, ERMAP, HAS3, P3H3, GNB1, CUL4B,
RAE1, TXNDC15, IFT70A, BBS2, TMEM169, CNOT7, ASH2L, VPS50, QRICH1, PHAX, TASOR, ATP23, SMIM7, CDC23, LNPK, DDX21, PHYHIPL, CMTR2, NKX2-8, BPNT1, NCAPD2, SKI, RRM2, NCAM2, RCBTB2,
NAGPA, HEMK1, SLF2, ENOX2, MAGEF1, DOLPP1, MSH6, WASHC3, ARMCX5, ANKIB1, HECTD3, GPR157, METTL14, SAXO6, BICD1, NOP9, RTN4R, ELAC1, NUDT7, NSL1, TPST1, CCDC6, NUMA1, RIPK4, ZFYVE28,
MTUS1, THUMPD1, MRPS23, FBXL19, SCP2, FUNDC1, CSRNP3, GLI3, TMEM61, PDCL, CHM, RMDN2, PIAS4, ADARB2, DHX8, PLAG1, ZBED3, CBR4, ZNF235, ALG10B, DLG1, MCFD2, CCAR1, OARD1, CYB561D1,
MSL2, HNMT, LACTB2, FAABTP, DIS3L, IRF4, BBS10, HERC6, ARHGAP8, CACNA1D, BICRAL, TUBGCP3, EXOC1, CEBPG, ATAD3A, RARG, CASP6, ZKSCAN4, DPP8, LRRC75A, LACC1, CCDC77, EMC4, KCNJ12, EXO5,
SRSF8, ZNF501, SMCHD1, TMEM254, ZNF33B, NDUFAF6, RGS6, CAPRIN1, TMEM60, KLHL9, AKAP3, ADAMTS4, ZNF618, NIF3L1, HTATSF1, TMEM39B, ZBTB6, RCAN3, FBXO9, ARPIN, APOBEC3C, ZNF740, ZNF599, SGO2, FHL2,
NCOA2, SLC8A1, RGS12, MTMR3, KMT5B, MAP10, PKN2, RTF1, RAPGEF3, ZNF85, FIGNL1, PHF5A, CRKL, HEATR6, RAB10, FAM20C, CREB1, RINL, LONRF1, STAMBP, ADA, HIRA, ZFP36L1, GBA1, CROT,
SNX30, MKNK2, CYP2U1, EID1, CERS4, LRIG3

Transcription factor: ZBTB14 (zinc finger and BTB domain containing 14)
